Organism: Sus scrofa
Source: Gene Ontology annotations
Aspect: molecular function
Evidence codes: IBA biological aspect of ancestor; IEA electronic annotation

Genes annotated directly (2):
- KCND1 (potassium voltage-gated channel subfamily D member 1): enables, IBA; IEA
- KCND2 (potassium voltage-gated channel subfamily D member 2): enables, IBA; IEA

GO term: A-type (transient outward) potassium channel activity
Enables the transmembrane transfer of a potassium ion by an outwardly-rectifying voltage-gated channel that produces a transient outward current upon a step change in membrane potential.
Identifier: GO:0005250
Parent terms: is a outward rectifier potassium channel activity
